Relations of Homo sapiens PBOV1 in MSigDB transcription factor motif sets, through Pathway Commons

PBOV1 has its expression controlled by VSX1.